Compound: COUMESTROL
Species: Homo sapiens
Database: Probes & Drugs

Targets (26):
- ALDH1A1 (aldehyde dehydrogenase 1 family member A1): biochemical pActivity 4.6
- AMPC: biochemical pActivity 4.0
- BLM (BLM RecQ like helicase): biochemical pActivity 4.55
- CSNK2A1 (casein kinase 2 alpha 1): biochemical pActivity 5.12
- CSNK2A2 (casein kinase 2 alpha 2): biochemical pActivity 5.91
- CSNK2A3 (casein kinase 2 alpha 3): biochemical pActivity 5.91
- CSNK2B (casein kinase 2 beta): biochemical pActivity 5.91
- ESR1 (estrogen receptor 1): biochemical pActivity 7.12
- ESR2 (estrogen receptor 2): biochemical pActivity 7.73
- GAA (alpha glucosidase): biochemical pActivity 4.47
- GLA (galactosidase alpha): biochemical pActivity 4.5
- HIF1A (hypoxia inducible factor 1 subunit alpha): biochemical pActivity 5.0
- HPGD (15-hydroxyprostaglandin dehydrogenase): biochemical pActivity 4.55
- KDM4E (lysine demethylase 4E): biochemical pActivity 5.0
- KMT2A (lysine methyltransferase 2A): biochemical pActivity 4.8
- LMNA (lamin A/C): biochemical pActivity 4.85
- MAOA (monoamine oxidase A): biochemical pActivity 5.7
- MAPT (microtubule associated protein tau): biochemical pActivity 4.72
- MEN1 (menin 1): biochemical pActivity 4.8
- MGAM (maltase-glucoamylase): biochemical pActivity 5.22
- NR1I2 (nuclear receptor subfamily 1 group I member 2): cellular pActivity 4.92
- POLB (DNA polymerase beta): biochemical pActivity 4.45
- RECQL (RecQ like helicase): biochemical pActivity 4.58
- TAS2R14 (taste 2 receptor member 14): agonist
- TDP1 (tyrosyl-DNA phosphodiesterase 1): biochemical pActivity 4.25
- THRB (thyroid hormone receptor beta): biochemical pActivity 4.15
